Organism: Rattus norvegicus
Source: Gene Ontology annotations
Aspect: biological process
Evidence codes: IEA electronic annotation; ISO sequence orthology; ISS sequence or structural similarity

Genes annotated directly (6):
- Ank2 (ankyrin 2): involved in, ISO
- Cacna1g (calcium voltage-gated channel subunit alpha1 G): involved in, ISS
- Gja5 (gap junction protein, alpha 5): acts upstream of or within, ISO
- Hcn4 (hyperpolarization activated cyclic nucleotide-gated potassium channel 4): involved in, ISO
- Scn3b (sodium voltage-gated channel beta subunit 3): involved in, IEA; ISO
- Scn5a (sodium voltage-gated channel alpha subunit 5): involved in, ISS; ISO

Further genes annotated to more specific terms (2):
Cacna1d, Kcna5

GO term: SA node cell action potential
An action potential that occurs in a sinoatrial node cardiac muscle cell.
Identifier: GO:0086015
Synonyms: SA node cardiac muscle cell action potential; SAN cardiac muscle cell action potential; sinoatrial node cardiac muscle cell action potential
Parent terms: is a cardiac muscle cell action potential; part of SA node cell to atrial cardiac muscle cell signaling
Child terms with annotated genes: membrane depolarization during SA node cell action potential (4); membrane repolarization during SA node cell action potential (1)
